# Mometasonum

Organism: Homo sapiens
Source: DSigDB
Evidence: text mining of abstracts

Genes named with it (1):
- IL13 (interleukin 13): PMID 23010795, 22936192, 21191349, 23001088, 23176888, 21714475
